# OTX2-19796622

Organism: Mus musculus
Source: Enrichr library ESCAPE
Set type: gene sets from embryonic stem cell studies: binding targets, perturbation responses, interactions and screen hits
Resource: http://www.maayanlab.net/ESCAPE/

Up-regulated or higher (1336):
1110008E08Rik, 1700003E24Rik, 1700013H16Rik, 1700019M22Rik, 1700023G08Rik, 1700024B18Rik, 1700045I19RIK, 1700048O20Rik, 1700057H21Rik, 1700108N06Rik, 1700120K04Rik, 1810007D17Rik, 1810012K08Rik, 1810053B23Rik, 1810059H22Rik, 2200002J24Rik, 2210009P08Rik, 2310065F04Rik, 2610028H24Rik, 2610528J11Rik, 2810047J09Rik, 2810459M11Rik, 4633402D09Rik, 4833412C05Rik, 4930412F09Rik,
4930426D05Rik, 4930428D20Rik, 4930447I22Rik, 4930461L14Rik, 4930523C07Rik, 4930532I03Rik, 4930533B18Rik, 4930544G11Rik, 4930555G01Rik, 4930578G10Rik, 4930599N23Rik, 4931432P07Rik, 4932412D23Rik, 4932429P19Rik, 4932431L22Rik, 4933408N05Rik, 4933412E12Rik, 4933432G23Rik, 5031410I06Rik, 5033426E14Rik, 5033430I15Rik, 5430401F13Rik, 5430402P08Rik, 5430421B17, 5730510P18Rik,
6330409D20Rik, 6430553K19Rik, 6720467L15RIK, 8030474K03Rik, 8430423G03Rik, 9030625G05Rik, 9330133O14Rik, 9330159N05Rik, 9430069I07Rik, 9430078G10Rik, 9530059O14Rik, 9630015K15Rik, a, A230006K03Rik, A2m, A330023F24Rik, A330094K24Rik, A430042E23Rik, A430048G15Rik, A530040E14Rik, A530065N20Rik, A630001G21Rik, A630012P03Rik, A630091E08Rik, A730045E13Rik,
A930017M01Rik, AA415398, Aatk, Abca4, Abca7, Abcc5, Abcg5, ABP1, Abr, Ackr2, Acot6, Acoxl, Acta1, Acta2, Actl11, Acvr1, Adam34, Adam8, Adamts5, Adcy3, Add2, Adgra2, Adgrb3, Adgrf5, Adgrg2,
Adm2, Adora1, Adora2a, Adra2a, Adra2b, Afp, Agrp, AI317395, AI413194, AI504432, AI661453, AI836003, AI848258, Aif1l, Airn, Alox12e, Alppl2, Alx1, Amelx, Amer2, Amigo2, Amn, Amot, Amotl2, Amy1,
Ank1, Ankk1, Ankrd9, Ano1, Ano2, Ano5, Anxa1, Aoc3, Apbb1, Apof, Apom, App, Aqp9, Arhgap22, Arhgap24, Arhgap27, Arhgap42, Arhgap45, Arhgdig, Arl4c, Arpc1b, Arpp21, Arsb, Arsi, Asb10,
Asb5, Asgr2, Asz1, Atf3, Atp1a2, Atp1b2, Atp2a1, Atp2b2, Atp2b3, Atp2b4, Atp7b, AU015228, AY761184, B230325K18Rik, B930099G20, Bahcc1, Baiap2l1, Barx1, Barx2, Batf, Batf3, BC005512, BC005764, BC017612, BC030343,
BC051019, BC061237, BC068157, Bcan, Bcl11b, Bcl2l15, Bend7, Bhlha15, Bhlhe40, Bhmt, Bhmt2, Bmp6, Bmp8b, Boll, Brdt, Btnl9, C030005H24Rik, C030027H14Rik, C130074G19Rik, C1qa, C1ql2, C1ql3, C1qtnf2, C230012O17Rik, C81436,
Ca14, Ca4, Ca7, Ca8, Cables1, Hpca, Cacna1s, Cacnb2, Cacng4, Calca, Cald1, Calml3, Caln1, Calr4, Camk2d, Cap2, Casp4, Casp7, Casr, Catsperb, Cbln1, Cbln2, Cbr3, Ccdc149, Ccdc172,
Ccdc190, Ccdc68, Ccdc88b, Cckbr, Ccl20, Ccl25, Ccnd3, Ccnjl, Cd14, Cd209b, Cd24a, Cd274, Cd44, Cd6, Cd83, Cd8a, Cda, Cdan1, Cdcp1, Cdh10, Cdh11, Cdh2, Cdh20, Cdk15, Cdrt4,
Ceacam18, Celrr, Cerk, Cfap206, Cfap299, Cfap57, Cgnl1, Chit1, Chrd, Chrna4, Chrna5, Chst1, Chst11, Chst15, Chsy3, Cilp, Cimip3, Cited1, Cited4, Cldn1, Cldn34c1, Cldn6, Cldn7, Clec10a, Clic1,
Clic3, Clu, Cmbl, Cmpk2, Cmtm1, Cnksr2, Cnksr3, Cnn1, Cnn2, Cnrip1, Cntn1, Cobll1, Coch, Col14a1, Col25a1, Col27a1, Col2a1, Col4a1, Col4a6, Col6a3, Colgalt2, Cops3, Coro2a, Cox7a1, Coxfa4l2,
Cpa1, Cpa5, Cplx2, Cplx3, Cpm, Cpt1b, Cpvl, Cpxm2, Crabp1, Crabp2, Cracd, Crb2, Crb3, Crhr2, Crlf1, Cryba1, Crygb, Crygc, Crygn, Crym, Csprs, Cstad, Cstdc1, Ct55, Ctcflos,
Gip, Ctdspl, Ctla2b, Ctsc, Ctsg, Ctsl, Cubn, Cx3cl1, Cxadr, Cxcl10, Cxcl12, Cxcl16, Cxcl5, Cyp24a1, Cyp2j13, Cyp2j9, Cyp2w1, Cyp7b1, Cysltr1, D130007H15RIK, D230046O15Rik, D2Ertd168e, D430040D24Rik, D430041D05Rik, D530014G21Rik,
D630003M21Rik, D630045J12Rik, D7Zem2, D830013H23Rik, D930007N19Rik, D930032P07Rik, D930046H04Rik, Dab2, Dapk2, Dazl, Dchs1, Dclk1, Dcn, Ddah2, Defb13, Defb26, Dennd2d, Dhrs3, Dhrs7, Dio1, Dio3, Dkk1, Dleu7, Dlgap1, Dlk1,
Dll4, Dlx1as, Dlx4, Dlx6os2, Dmkn, Dmrta1, Dmrta2, Dmrtc1b, Dmrtc1c1, Dnah2, Dnai1, Dnmt3b, Doc2a, Dock5, Dpys, Dpysl3, Dram1, Dsc2, Dtx3l, Dtx4, Duoxa1, Duoxa2, Dusp10, Dusp14, Dusp8,
Dusp9, Dyrk4, E030047P09Rik, E130006D01Rik, E330020D12Rik, E330033J05Rik, E330037M01Rik, Ecrg4, Edn2, Eef1a2, Efhd1, Efna5, EG625670, EG640081, EG640613, Egfl6, Egln3, Eif4e3, Elfn1, Elovl3, Emx2, En1, Endod1, Enho, ENSMUSG00000068790,
Entpd2, Eomes, Epas1, Epb41l3, Ephb1, Ephx4, Erap1, Espn, Ets2, Eva1a, Evx1, Evx1os, Exoc3l4, Eya2, Fads1, Fads2, Fam111a, Fam131c, Fam135b, Fam151b, Fam163a, Fam169b, Fam170b, Fam171a1, Fam181a,
Fam181b, Fam217b, Fam236c, Fam236e, Fam246a, Fam25a, Fam3b, Fam3d, Fam50b, Faxc, Fbxo32, Fbxw13, Fbxw14, Fcgrt, Fem1al, Fes, Ffar4, Fga, Fgd2, Fgf13, Fgf14, Fgf15, Fgf3, Fgf5, Fgg,
Fgl2, Fgr, Fhl2, Figla, Fjx1, Flnb, Flnc, Flrt1, Flrt2, Flt4, Fmnl2, Fmo1, Fnd3c2, Fndc3c1, Fndc4, Fosl2, Foxa1, Foxc1, Foxj1, Fpr2, Fras1, Frmd3, Frzb, Fsd2, Fsip1,
Fst, Fthl17f, Furin, Fut2, Fut4, Fzd1, Fzd2, G0s2, G430049J08Rik, Gabra4, Gadd45g, Gal3st1, Galnt12, Galnt14, Galnt16, Galr2, Galr3, Gap43, Gas6, Gas7, Gata3, Gatm, Gbp2, Gbp2b, Gbp3,
Gbp6, Gbp8, Gcgr, Gch1, Gchfr, Gcm2, Gdap1l1, Gdf10, Gfra1, Gfra3, Ggt5, Gimap7, Gja3, Gjb2, Gli3, Glis1, Glrx, Gm10488, Gm10760, Gm11413, Gm11545, Gm13016, Gm13032, Gm14137, GM1467,
Gm16489, Gm20558, Gm266, Gm38415, Gm4166, Gm4567, Gm4779, Gm5, Gm5134, Gm52599, Gm5533, Gm5576, Gm5891, Gm6419, Gm6999, Gm7160, Gm7244, Gm725, GM787, Gm7932, GM803, Gm8613, Gm9796, Gm9949, Gml2,
Gpat2, Gpat3, Gpc3, Gpr6, Gprc5c, Gpx4, Gpx7, Greb1, Grik3, Grik4, Grm6, Gsc, Gsta2, Guca1a, Gvin1, Gzmd, Gzmn, H2-Ab1, H2-M3, H2-Q1, H2-Q6, H2-Q7, H2-T10, H2-T13, H2-T22,
Hapln1, Hapln4, Has2, Hbb-bh1, Hdac7, Hdc, Hecw2, Heg1, Herc6, Hesx1, Hfe, Hhat, Hip1, Hmga2, Hmgn3, Hmx3, Hoatz, Homer2, Hopx, Hormad2, Hoxa13, Hoxa3, Hoxc10, Hoxd1, Hs3st1,
Hsd11b2, Hsd17b2, Hspb3, Htr3a, Id1, Id2, Ido1, Ido2, Ier5, Ifi35, Ifih1, Ifit1, Ifng, Igf2bp1, Igf2os, Igfbp2, Igfbp3, Igfbp4, Igfbp5, Ighv1-80, Ighv3-5, Igkv1-135, Igkv3-12, Igkv3-9, Igkv4-86,
Igsf5, Igtp, Ikzf1, Il10, Il15, Il15ra, Il17rc, Il20ra, Il33, Il34, Ildr2, Inhca, Irf1, Irgm1, Irgm2, Irs1, Irs2, Isg15, Itga3, Itih5, Itln1, Itpr2, Itpripl2, Itsn1, Jakmip1,
Jazf1, Jph2, Katnal2, Kazn, Kbtbd13, Kcna5, Kcna6, Kcnab2, Kcnc4, Kcne3, Kcnh5, Kcnip3, Kcnj12, Kcnk4, Kcnmb4, Kcnmb4os2, Kcns1, Kcnt1, Kctd12, Kctd16, Kif1a, Kif21a, Kif26b, Klhl23, Klhl29,
Klhl35, Klhl40, Klhl6, Klk13, Klk4, Krt18, Krt19, Krt20, Krt23, Krt27, Krt7, Krt75, Krt79, Krt8, Krt84, Krtap21-1, Krtdap, Lama2, Lancl3, Laptm4b, Lclat1, Lefty2, Lgals3bp, Lgals4, Lgals6,
Lgals7, Lgi2, Lgi3, Lhfpl1, Lhx1, Lhx2, Lhx5, Lim2, LOC100040223, LOC382131, LOC629091, LOC665276, LOC665918, LOC677600, Lonrf2, Lonrf3, Loxl2, Lpar1, Lpar2, Lratd2, Lrmda, Lrp3, Lrp8, Lrrc18, Lrrc3b,
Lrrc8e, Lrrn1, Lrtm2, Lsamp, Lsmem1, Lst1, Ly6k, Lypd1, Lypd2, Lypd6, Mael, Maf, Magea9, Mageb11, Magohb, Majin, Mall, Man1c1, Map3k5, Gckr, Map7d3, Mapk10, Marveld3, Masp1, Mat1a,
Matcap2, Matn3, Mboat1, Mcoln2, Mdfi, Meioc, Mex3b, Mfsd2a, Mgll, Mip, Mir100hg, Mir670hg, Mlc1, Mlph, Mmp9, Mnx1, Mos, Mocos, Mogat1, Mogat2, Moxd1, Mpp4, Mrtfa, Ms4a4b, Ms4a4d, Msantd5f1,
Msantd5f6, Msx1, Msx3, Mtnr1b, Muc19, Mug7-ps, Mx2, Mycl, Myh6, Myh7, Myl10, Myl4, Myl7, Nmi, Myo1d, Myocd, Mypn, Myrfl, N28178, Naalad2, Naglu, Nat8l, Ncs1, Nectin4, Nfatc1,
Nfe2l3, Ngef, Nipal2, Nkpd1, Nkx1-1, Nlrp4c, Nlrp4e, Nol4l, Nos1ap, Nostrin, Npc1l1, Nppa, Nppb, Nrxn3, Nsg1, Nt5e, Ntng1, Ntrk1, Ntrk2, Nuak2, Nutf2, Nutm2, Nxf2, Nxf7, Nxnl2,
Nxpe3, Nxph1, Oas1c, Obox6, Ocln, Ocm, ODZ3, Omt2b, Opn3, Oprk1, Or10al2, Or12e8, Or1f19, Or1i2, Id3, Or2y10, Or2y11, Or2y12, Or2y13, Or2y14, Or2y1g, Or2y7, Or4g16, Or4k15b, Or4k77,
Or4x13, Or51ab3, Or52a20, Or52p2, Or5g25, Or5m11b, Or5m8, Or5p51, Or5p58, Or6c215, Or7e165, Or8b1, Or8g28, P3h2, Padi3, Padi4, Padi6, Pantr1, Paqr9, Parp12, Parp4, Parp8, Parp9, Patj, Pbx1,
Pcdh12, Pcdh15, Pcdh8, Pcnx2, Pcolce2, Pcp4, Pcsk9, Pdlim3, Pdpn, Pdzk1ip1, Pdzrn3, Pdzrn4, Peli3, Pfkm, Pgcka1, Ggt1, Pgpep1l, Phactr1, Phgdh, Phkg1, Phlda1, Phox2a, Pik3r3, Pisd-ps2, Pitx2,
Pknox2, Pla2g10, Pla2g10os, Pla2g4a, Pla2r1, Plaat1, Plac1, Plac8, Platr5, Plb1, Plbd1, Plcg2, Plcl2, Pld1, Plekha6, Plekhg1, Plekhg2, Plekho1, Plppr4, Pnliprp2, Podn, Podxl, Pogk, Rbp4, Pou3f1,
Pou3f3, Pou4f3, Pou6f1, Pphln1, Ppm1a, Ppp1r16b, Ppp1r1a, Ppp1r36, Ppp1r3d, Ppp1r3g, Ppp2r2c, Ppp4r4, Pramel3a, Pramel52-ps, Pramel6, Pramel7, Prdm6, Prdm8, Prkcb, Prkch, Prkd1, Prkg1, Prlr, Prok2, Proz,
Prr33, Prr9, Prrg1, Prrt4, Prtg, Psma1, Psmb10, Psmb11, Psmb8, Psmb9, Psme1, Psme2, Ptchd1, Ptchd4, Ptges, Pth1r, Ptpn13, Ptpn18, Ptpn20, Ptprb, Ptprm, Ptprtos, Pvalb, Pxdn, Pmp22,
Pycr2, Pygl, Pyy, Pzp2, Rab15, Rab17, Rab19, Rab33a, Rab3b, Ramp2, Ranbp3l, Rarb, Rasa4, Rasl10b, Rasl12, Rassf6, Rbm20, Rbm46, Rbpms2, Rcsd1, Reg1, Rflna, Rflnb, Rfx6, Rgma,
Rgn, Rgs11, Rgs5, Rgs7, Rhbdl3, Rhobtb3, Rhov, Rhox2b, Rhox4a, Rhox4c, Rhox4d, Rhox4g, Ripor1, Rnase2b, Rnf128, Zfp36, Rnf152, Rnf213, Robo3, Ror2, Rps6ka2, Rps6kl1, Rrbp1, Rtbdn, Rtl5,
Rtl8c, Rtn4rl1, Rtp4, Sall2, Sapcd1, Scara5, Scgn, Scnn1a, Scnn1b, Sdc2, Sdc3, Sel1l3, Selenon, Sema4c, Sema6a, Serpinb1a, Serpinb1c, Sertad4, Setbp1, Setd7, Sez6, Sfi1, Sfrp2, Sp5, Sfxn5,
Sgcg, Sgsh, Sh3rf1, Sh3rf2, Shank2, Shb, Shfl, Shisa3, Sirpa, Six1, Skor1, Slc16a3, Slc16a4, Slc16a7, Slc17a6, Slc18a1, Slc19a3, Slc1a2, Slc22a15, Slc22a20, Slc25a31, Slc26a2, Slc26a4, Slc28a3, Slc32a1,
Slc35d3, Slc35f3, Nat2, Slc38a3, Slc38a5, Slc39a4, Slc39a8, Slc40a1, Slc51a, Slc5a4a, Slc5a4b, Slc5a7, Slc6a13, Slc6a4, Lat2, Slc9a1, Slco3a1, Slco6b1, Smim1, Smoc2, Snai1, Socs1, Sohlh1, Sowahb, Sox3,
Sox7, Sox9, Sp110, Sp140l1, Sp140l2, Sparc, Sparcl1, Speer4b, Speg, Sphkap, Spink2, Spint5, Spo11, Spon1, Sqor, Ssty2, St6gal1, Stbd1, Stk32a, Stmn4, Stox2, Stra6l, Stra8, Stx3, Sult2a2,
Susd3, Susd4, Syce3, Sycp1, Sycp1-ps1, Sycp2, Sycp3, Sync, Syndig1l, Syt1, Syt13, Syt17, Sytl3, Tac2, Tac4, Tacstd2, Taf7l, Taf7l2, Tafa5, Tagln, Tal1, Tap2, Tapbp, Tapbpl, Tas2r116,
Tbx18, Tbx20, Tbx22, Tceal5, Tcirg1, Tcpm1, Tdpoz3, Tdrd6, Tdrd7, Tent5c, Tet3, Tex101, Tex12, Tex13b, Tex18, Tex19.2, Tex26, Tfap2a, Tfap2b, Tgfa, Tgfb2, Tgfbr3, Tgtp1, Thap4, Thbs1,
Thbs4, Them5, Them7, Thrb, Timd2, Timp3, Timp4, Tinagl1, Tlcd3a, Tlcd3b, Tlx3, Tm6sf1, Tm9sf5, Tmem108, Tmem114, Tmem130, Tmem132e, Tmem158, Tmem178, Tmem181a, Tmem184a, Tmem191, Tmem200a, Tmem213, Tmem229a,
Tmem252, Tmem255b, Tmem35a, Tmem45b, Tmem52, Tmem59l, Tmem63a, Tmem89, Tmem98, Tmlhe, Tmprss11d, Tnfaip3, Tnfrsf13c, Tnfrsf17, Tnfrsf8, Tnfsf13b, Tnik, Tnnc2, Tnni3k, Tnnt1, Tnnt3, Tns4, Tox3, Tph1, Tpsg1,
Trank1, Trarg1, Treml1, Trib2, Trim12c, Trim14, Trim21, Trim29, Trim30a, Trim38, Trim43a, Trim43b, Trim44, Trim54, Trim72, Trnp1, Tsga8, Tspan8, Tsx, Ttc12, Ttc39a, Ttc7, Ttc9, Tuba8, Tunar,
Twist2, Ube2l6, Ucma, Ulbp1, Unc5b, Unc5cl, Upp1, Usp17la, Usp25, Vamp8, Vat1l, Vav3, Vax1, Vil1, Vldlr, Vmn1r222, Vmn1r24, Vmn2r123, Vmn2r30, Vmn2r43, Vrtn, Vstm2b, Vsx2, Vwa5a, Vwde,
Wdfy4, Wdr86, Wfdc15a, Wfdc2, Wfdc9, Wls, Wnk4, Wnt2, Wnt2b, Wnt3, Wnt4, Wnt7a, Wnt7b, Wwtr1, Xist, Xkr9, Xpnpep2, Yaf2, Zbtb4, Zcchc12, Zcchc13, Zcchc18, Zdhhc2, Zfp202, Zfp316,
Zfp36l2, Zfp36l3, Zfp467, Zfp503, Zfp518a, Zfp618, Zfp946, Zfy2, Zfyve28, Zg16

Down-regulated or lower (664):
Gm5086, C81282, Ntn1, Fzd10, Gm9725, Crip3, Abcb5, Kdr, Mok, 4930422C21Rik, Cyp2c54, Macroh2a1, Spire2, Angpt2, EG633089, Smyd1, Mtus1, Sema3e, 4930546K05Rik, Snx29, Klf2, Abca1, Klk15, Pcdhga3, Ccdc3,
2410004I01Rik, Tead1, 2310030A07Rik, E030030I06Rik, 1700027J07Rik, 1810065E05Rik, Slc22a28, GM7050, Or5w17, Pvt1, Pcdhga8, Smkr1-ps, Zfp532, Spta1, Rims1, Clca1, Cym, Rnase12, Eras, Ctxn3, C230053D17Rik, Hoxc11, Bbof1, Pkib, Reg3b,
Tdpoz4, Raet1b, Cyp4f14, Gna14, Arhgef9, C230096K16Rik, D630039A03Rik, Slc66a2, Slc27a2, Ankrd44, Gjd2, Tgm1, Zfp59, Pdyn, Manba, Dido1, Fsd1l, Mylpf, Zfp750, Ly6g6f, Pcdhb20, Aard, Tet2, Btla, Bmerb1,
Klf4, DBPHT1, Hid1, Rarres1, Ark2c, Aoah, Slc6a1, Lyst, Hoxc12, Zfp593os, 4931440P22Rik, Slco4a1, Nab2, Dgke, Gad1, Cldn4, Fancd2os, Nrp2, 4930519G04Rik, Pde2a, Prdm1, Scn3a, Fgf20, Hrtfm1, Gabra2,
Eps8, Rasgrp1, Cytl1, Sh3gl2, Rigi, Klk1b5, Slc2a3, Apol8, LOC105246914, Glis3, Qrfpr, A730094L24Rik, Fbxw10, Tfpi, 1700026J14Rik, 9430024C03Rik, Cyp2b19, Rtl1, Cyp3a13, Zbtb33, Wfikkn2, Cryge, Tcl1, Abcb1a, Gipr,
Slc6a3, Isl1, Slf1, Pde11a, Slc6a12, Klk1b3, Lrrc34, Gpr83, Notum, Chrm3, Crmp1, Gm5091, Fbp1, Trim36, Proc, Scrn1, 6030427F01Rik, Frrs1l, Sp4, Fry, 8430408J09Rik, Hnmt, Has3, Pde7b, Nrcam,
Or52r1c, Wnt5a, Tfcp2l1, Gm14403, Cfap45, Naprt, Tmem38b, Trav7d-6, 2810488O17Rik, Sned1, Tmc3, Fancd2, Triml1, Ppm1j, Gjb3, Ulbp3, Stmn2, 4932435O22Rik, Extl1, Pax6, 1700028I16Rik, Garin5a, Vmn1r227, Tmem50b, Zmat4,
Ppip5k1, Cdh19, Col26a1, Pyroxd2, Cdyl, Jak3, Hal, Zfpm2, Srgap3, Raet1a, Ldlrad2, 4833419E13Rik, Susd2, Zfp934, Mymx, Gjc2, Vwa7, Akr1c18, Or8b3, Col9a2, Gm5606, Ptger2, Nalcn, Sema5b, Spaca7,
Mcc, LOC73899, Mastl, Oas1d, Spink7, Mmp11, Alox15, Ca10, Nudt16l2, 1700019A02Rik, Slc28a1, Crybb2, Crygf, Hoxa1, Adap1, GM257, Cd37, Gcnt3, Nrxn1, Dmd, Nfkb1, Bnipl, Cyp2c40, Actn3, Lrguk,
Muc16, S100a5, Nr5a2, Sox1, Rnase4, 4930515G13Rik, Chrna9, Gm4856, Krtap6-1, Lekr1, Cacnb1, Zfp607b, A730061H03Rik, Gjb5, Mir124a-1hg, Dnah2os, Gjb4, Krt34, Etfrf1, Fancf, M6pr-ps, Peg12, 9630014M24Rik, Ccser1, Srst,
Slc6a7, Or2ag2b, St8sia1, Pla2g4e, Hmces, Laptm5, Or14c43, Chdh, C330004M20Rik, Tcf15, Trav3-3, Slco1b2, 2310043M15Rik, Wnt10b, Ncoa7, Spry4, Prmt8, Krt16, Fam13c, Ahsg, Gm6658, Ssmem1, Pakap, Snora62, Slc29a1,
Cabyr, Clca4a, Bdh2, Smcr8, Gm7972, Rerg, Etohi7, Hmx2, Krt17, Serpinb6c, Plcxd3, Hhip, Insc, A630089N07Rik, Armc3, Gabbr1, Crispld2, Lama1, Mob3c, Chct1, Smarcd3, Ebi3, 1700109H08Rik, Sall3, Fzd5,
GM1315, Saxo1, Ttc9b, Ica1l, Rnf125, Serpina3h, Pof1b, Ceacam2, Gsta1, Fcgr2b, Fblim1, Ceacam20, Naip3, Atp1a4, Elmo1, Tagln3, Itih6, Ccr7, Syt9, Itga7, Or8b40, Socs2, EG639418, A330075M08Rik, 9030201C23Rik,
Gbx2, Dnajc11, D330004O07Rik, Gbx1, Tgfbi, Kcnh1, Pcyt1b, Zfp174, Macf1, Psma8, Eddm13, Fstl1, Cnpy1, Rab9b, 4931430N09Rik, Actg-ps1, A230062I15RIK, Gm38414, Slc6a5, EG625445, Tdh, 1700016J18Rik, Msc, A130004G07RIK, Gjd3,
Cobl, Spats1, Zfp352, Slc15a1, Dnah17, Rbm3os, Trps1, Drc2, Sox21, Kcnd1, D16Ertd472e, Calhm2, Ube2dnl1, Pirt, F830001A07Rik, Vwa3b, Tfap2c, Kit, E130116L18Rik, Sfmbt2, Lyrm1, Plcb1, Cdo1, Eif1ad15, Ankrd66,
Asb17os, Nanos3, Mlh3, 5830444B04Rik, Ubxn11, 1700030C10Rik, Rnf148, Lcn8, Slc9b2, 4930539N22Rik, Insm1, Itga9, Sult6b1, Tbc1d21, Sftpd, Epb41l4a, Cpb1, D8Ertd294e, Nxpe4, Vegfc, Spz1, Cyp11a1, Btnl1, Kif27, Tnfrsf11b,
Atp8b5, Mobp, 2210016H18Rik, S1pr4, Ildr1, Gm5600, Adgrd1, Hnf1a, Abhd2, Jag1, Gm5784, Rhox8, Mapt, Myo1g, Tmem25, Or8d4, Cass4, Piwil4, Zfp36l1, Nanog, Ang, Ccdc125, Ttpa, 9330132A10Rik, Inhbb,
4930522L14Rik, Gm10010, D6Ertd160e, Ube4bos1, Lrriq4, AI747448, Atxn7l1, Nlrc4, Casq2, Isoc2a, Tbx4, Ldlrad4, Klk1b26, Vgll1, Oacyl, 9430085M18Rik, Slc67a1, Gp5, Trim15, Cntnap3, 6430503K07Rik, Papss2, Rasgrp2, Slc22a30, Klk1b1,
Kcnh8, Tff3, Or5b124, Igkv4-90, Dnah9, Slco4c1, Fgfbp1, Triml2, Sgo2b, Or5ae1, Ldhb, Meox2, GM3120, Dock6, Gabpb2, Apod, Myo10, Gm867, Slc7a9, Arhgef15, Dnajc6, BC032203, Krt42, Serpina3n, Plcb4,
Dlgap3, Klk1b11, Gm14015, Scgb3a1, Gsta3, Aspa, C230040D14, Samd9l, Aldoart2, Or8b35, Fbxw16, 9330159F19Rik, Epo, Gm8850, 9630013K17Rik, Mpz, Cyp4a30b, 2610300M13Rik, Cabp4, Serpinb6d, Shcbp1l, Gpr20, Niban1, Gm5142, Pde4d,
C530030P08Rik, Trim61, Plce1, B230344G16Rik, Ceacam1, Oog1, LOC640739, Morc1, Prg4, Aire, 2900011G08Rik, Map3k8, BC021614, Nr0b1, Platr7, Ugt2b38, 4930515G16Rik, Tfeb, Rnf180, Trpm3, Npy, 1700097N02Rik, Dnah8, Trim2, Cpsf4l,
Slc25a21, Spmip11, Srrm4os, Olig3, Or6c76b, 1700003I16Rik, Pepf, Vpreb3, Ptpre, Nkx2-6, Sncaip, Cfap100, Gm525, AF251705, Yes1, Asb9, Rptn, Nebl, Sema7a, Spink1, 4930405N21Rik, Pax3, Emp1, Glod5, Fabp3,
Fcrlb, Slco1a5, Gm12866, Neurod5, Hoxa9, BC002230, Dach1, Neu2, E130202H07Rik, Egr1, Ackr4, Zfp820, Or10al3, Ppp1r9b, Crisp1, Nkx6-3, Kng2, Bnc2, Urah, Skint11, LOC676330, Rbm41, Zc3h12a, 9530091C08Rik, Tarm1,
Igkv1-131, Elavl4, Tceal7, Gfod1, Igkv4-69, Fut9, Tex24, GM5328, Mras, Gm807, Nid1, Meox1, Spdye4b, Tafa4, Onecut1, Ak7, Slc5a3, Myoz3, Ccdc85a, Zim2, AU018797, Usp11, Zfp169, Etv4, I830134H01Rik,
8430425A16Rik, H2al1m, Nlrp6, Dnah6, C430039J16Rik, E030013I19Rik, Zfp974, Slc20a2, Otx2, Mia, Ccdc73, RP23-330D3.5, Calhm5, Sdcbp2, 9230114K14Rik, LOC433524, 2310015A10Rik, Ncam1, Letm2, Trh, Prima1, Ang2, Atg4c, Grhl3, Prune2,
Lrch4, Slc17a2, Arid5b, Myom2, Rhox10, Morc2b, Tex55, 2010205J10Rik, Tdpoz5, Tspan32, Neurod1, Adap2, Gm5820, Maml2, H2-M10.1, Gzmg, Klk1b4, Alpk3, 4930519F16Rik, Clcc1, 6030445D17Rik, 1700011B04Rik, Tnfsf13os, H2bc22, EG666591,
LOC675962, E030042N06Rik, Polr3gl, Cga, Bst1, 9130401L11Rik, Zfp42, Synj2, V1RD2, Mroh4, Pot1b, Esrrb, A530058O07Rik, Oprl1

Study: PMID:19796622
